GO term: heterocyclic compound binding
Species: Escherichia coli K-12
Database: Gene Ontology annotations
Description: Binding to heterocyclic compound.
Identifier: GO:1901363
Parent terms: is a small molecule binding
Child terms with annotated genes: nucleotide binding (559); nucleoside binding (3); nucleobase binding (1); folic acid binding (2); penicillin binding (11); biotin binding (1); thiamine binding (1); thiamine pyrophosphate binding (11); lipoic acid binding (2); L-ascorbic acid binding (2); cobalamin binding (5); methotrexate binding (1); dihydrofolic acid binding (1); vitamin B6 binding (58); pyrroloquinoline quinone binding (2); acyl-CoA binding (2); tryptophan binding (1); proline binding (1); riboflavin binding (1); enterobactin binding (1)
Aspect: molecular function
Further genes annotated only to more specific terms: 650
Evidence codes: IEA electronic annotation

Genes annotated directly (1):
- putA (fused DNA-binding transcriptional repressor/proline dehydrogenase/1-pyrroline-5-carboxylate dehydrogenase PutA): enables, IEA
